Relations of Homo sapiens EPHB1 in curated interaction databases, through Pathway Commons

EPHB1 interacts with ACP1 (BIND/BioGRID/HPRD) [PMID 9499402]; CBL (BioGRID) [PMID 18034775, 23118026]; DDX39A (BioGRID) [PMID 32393512]; DNMT3B (BioGRID) [PMID 19786833]; EFNA1 (HPRD) [PMID 8755474]; EFNA5 (BioGRID/HPRD) [PMID 9245480]; EFNB1 (BIND/HPRD) [PMID 8755474, 10669731]; EFNB2 (BIND/HPRD) [PMID 8755474, 10066262]; EPHB2 (IntAct/BioGRID) [PMID 35384245]; EPHB4 (IntAct/BioGRID) [PMID 35384245]; EPHB6 (HPRD) [PMID 11713248]; ERBB2 (BioGRID) [PMID 30898150]; GJB1 (BioGRID) [PMID 30401746]; GRB10 (IntAct/BioGRID/HPRD) [PMID 8798570]; GRB2 (BIND/IntAct/BioGRID/HPRD) [PMID 8798570]; GRB7 (IntAct/BioGRID) [PMID 12223469]; GRP (IntAct) [PMID 31585087]; HSP90AA1 (BioGRID) [PMID 22939624]; HSP90AB1 (IntAct) [PMID 22939624]; KLRG2 (IntAct/BioGRID) [PMID 28514442, 33961781]; MALL (BioGRID) [PMID 33961781]; MTDH (BioGRID) [PMID 22199357]; NCK1 (IntAct/BioGRID/HPRD) [PMID 9430661]; NHERF1 (BioGRID) [PMID 23118026]; PDGFRB (BIND) [PMID 7689724].
EPHB1 interacts with PRKCG (BioGRID) [PMID 20395553]; PTEN (BioGRID) [PMID 23118026]; PXN (HPRD) [PMID 15107421]; RPS4X (IntAct) [PMID 31585087]; RPS7 (IntAct) [PMID 31585087]; SPSB4 (BioGRID) [PMID 33961781].